SNRPN
Homo sapiens, miEAA, NPInter mature

microRNAs (216):
hsa-miR-103a-2-5p, hsa-miR-105-3p, hsa-miR-106a-3p, hsa-miR-1200, hsa-miR-1205, hsa-miR-122-3p, hsa-miR-1228-3p, hsa-miR-1229-3p, hsa-miR-1236-3p, hsa-miR-1237-3p, hsa-miR-1248, hsa-miR-1252-5p, hsa-miR-1258, hsa-miR-125a-3p, hsa-miR-125b-1-3p, hsa-miR-126-3p, hsa-miR-1270, hsa-miR-128-3p, hsa-miR-1283, hsa-miR-1293, hsa-miR-1297, hsa-miR-130b-3p, hsa-miR-1324, hsa-miR-133a-3p, hsa-miR-133b,
hsa-miR-136-3p, hsa-miR-137-3p, hsa-miR-139-3p, hsa-miR-144-3p, hsa-miR-145-3p, hsa-miR-146a-3p, hsa-miR-146b-3p, hsa-miR-148a-3p, hsa-miR-148b-3p, hsa-miR-152-3p, hsa-miR-154-3p, hsa-miR-155-3p, hsa-miR-15a-3p, hsa-miR-15b-3p, hsa-miR-16-1-3p, hsa-miR-181a-2-3p, hsa-miR-1827, hsa-miR-188-3p, hsa-miR-1909-3p, hsa-miR-1910-5p, hsa-miR-1914-3p, hsa-miR-1915-3p, hsa-miR-192-3p, hsa-miR-195-3p, hsa-miR-200b-3p,
hsa-miR-200c-3p, hsa-miR-202-3p, hsa-miR-203a-3p, hsa-miR-204-5p, hsa-miR-2052, hsa-miR-20a-3p, hsa-miR-20b-3p, hsa-miR-21-3p, hsa-miR-2110, hsa-miR-2116-3p, hsa-miR-215-5p, hsa-miR-222-3p, hsa-miR-223-3p, hsa-miR-2276-3p, hsa-miR-2278, hsa-miR-24-1-5p, hsa-miR-24-2-5p, hsa-miR-26a-1-3p, hsa-miR-26a-2-3p, hsa-miR-26b-3p, hsa-miR-27a-3p, hsa-miR-27b-3p, hsa-miR-29a-3p, hsa-miR-29b-1-5p, hsa-miR-29b-2-5p,
hsa-miR-29c-3p, hsa-miR-302b-3p, hsa-miR-302d-3p, hsa-miR-302f, hsa-miR-3065-3p, hsa-miR-30a-3p, hsa-miR-30d-3p, hsa-miR-30e-3p, hsa-miR-31-3p, hsa-miR-3116, hsa-miR-3117-3p, hsa-miR-3121-3p, hsa-miR-3122, hsa-miR-3126-3p, hsa-miR-3140-3p, hsa-miR-3149, hsa-miR-3163, hsa-miR-3174, hsa-miR-3183, hsa-miR-3186-3p, hsa-miR-3187-3p, hsa-miR-3198, hsa-miR-3202, hsa-miR-323a-3p, hsa-miR-323b-3p,
hsa-miR-325, hsa-miR-329-3p, hsa-miR-330-3p, hsa-miR-335-3p, hsa-miR-338-3p, hsa-miR-33a-3p, hsa-miR-33b-3p, hsa-miR-340-3p, hsa-miR-34a-3p, hsa-miR-34b-3p, hsa-miR-34c-3p, hsa-miR-362-3p, hsa-miR-371a-3p, hsa-miR-373-3p, hsa-miR-410-3p, hsa-miR-424-3p, hsa-miR-425-3p, hsa-miR-4251, hsa-miR-4253, hsa-miR-4254, hsa-miR-4267, hsa-miR-4271, hsa-miR-4273, hsa-miR-4276, hsa-miR-4283,
hsa-miR-4287, hsa-miR-429, hsa-miR-4294, hsa-miR-4297, hsa-miR-4304, hsa-miR-4307, hsa-miR-4309, hsa-miR-4316, hsa-miR-4319, hsa-miR-432-3p, hsa-miR-4324, hsa-miR-4328, hsa-miR-449a, hsa-miR-449b-3p, hsa-miR-449c-3p, hsa-miR-450b-3p, hsa-miR-466, hsa-miR-485-3p, hsa-miR-487a-3p, hsa-miR-491-3p, hsa-miR-495-3p, hsa-miR-497-3p, hsa-miR-500b-5p, hsa-miR-501-3p, hsa-miR-502-3p,
hsa-miR-505-3p, hsa-miR-507, hsa-miR-508-3p, hsa-miR-509-3-5p, hsa-miR-509-3p, hsa-miR-511-5p, hsa-miR-513a-3p, hsa-miR-513b-5p, hsa-miR-513c-5p, hsa-miR-514a-3p, hsa-miR-514b-3p, hsa-miR-515-3p, hsa-miR-519a-3p, hsa-miR-519b-3p, hsa-miR-519c-3p, hsa-miR-519e-3p, hsa-miR-539-5p, hsa-miR-541-3p, hsa-miR-544b, hsa-miR-548d-3p, hsa-miR-548t-5p, hsa-miR-548v, hsa-miR-548x-3p, hsa-miR-551b-3p, hsa-miR-556-3p,
hsa-miR-557, hsa-miR-561-3p, hsa-miR-569, hsa-miR-570-3p, hsa-miR-574-3p, hsa-miR-577, hsa-miR-579-3p, hsa-miR-580-3p, hsa-miR-582-3p, hsa-miR-586, hsa-miR-589-3p, hsa-miR-590-3p, hsa-miR-592, hsa-miR-603, hsa-miR-607, hsa-miR-616-3p, hsa-miR-617, hsa-miR-620, hsa-miR-623, hsa-miR-624-3p, hsa-miR-625-3p, hsa-miR-639, hsa-miR-640, hsa-miR-646, hsa-miR-651-5p,
hsa-miR-654-3p, hsa-miR-656-3p, hsa-miR-661, hsa-miR-664a-3p, hsa-miR-668-3p, hsa-miR-671-3p, hsa-miR-711, hsa-miR-758-3p, hsa-miR-765, hsa-miR-876-3p, hsa-miR-877-3p, hsa-miR-888-3p, hsa-miR-890, hsa-miR-936, hsa-miR-99a-3p, hsa-miR-99b-3p
